SB 206553
Homo sapiens, Probes & Drugs

Targets (31):
- BLM (BLM RecQ like helicase): biochemical pActivity 4.85
- HTR1E (5-hydroxytryptamine receptor 1E): biochemical pActivity 5.3
- HIF1A (hypoxia inducible factor 1 subunit alpha): biochemical pActivity 4.9
- HTR2B (5-hydroxytryptamine receptor 2B): antagonist; biochemical pActivity 8.05; cellular pActivity 7.78
- NPC1 (NPC intracellular cholesterol transporter 1): biochemical pActivity 5.44
- HDAC6 (histone deacetylase 6): biochemical pActivity 6.37
- KMT2A (lysine methyltransferase 2A): biochemical pActivity 4.4
- RAB9A (RAB9A, member RAS oncogene family): biochemical pActivity 5.5
- HTR1D (5-hydroxytryptamine receptor 1D): biochemical pActivity 6.0
- CHRNA7 (cholinergic receptor nicotinic alpha 7 subunit): cellular pActivity 5.82
- HTR2C (5-hydroxytryptamine receptor 2C): antagonist; biochemical pActivity 7.85; cellular pActivity 8.0
- HTR2A (5-hydroxytryptamine receptor 2A): antagonist; biochemical pActivity 5.7; cellular pActivity 5.74
- HTR4 (5-hydroxytryptamine receptor 4): biochemical pActivity 5.3
- PKM (pyruvate kinase M1/2): biochemical pActivity 5.2
- MAPT (microtubule associated protein tau): biochemical pActivity 4.72
- HTR7 (5-hydroxytryptamine receptor 7): biochemical pActivity 6.0
- CYP3A4 (cytochrome P450 family 3 subfamily A member 4): biochemical pActivity 5.0
- CYP2D6 (cytochrome P450 family 2 subfamily D member 6 (gene/pseudogene)): biochemical pActivity 4.52
- CHRM1 (cholinergic receptor muscarinic 1): biochemical pActivity 4.9
- KDM4E (lysine demethylase 4E): biochemical pActivity 4.45
- PTPN11 (protein tyrosine phosphatase non-receptor type 11): biochemical pActivity 5.3
- FFP: biochemical pActivity 4.1
- THPO (thrombopoietin): biochemical pActivity 6.0
- CYP1A2 (cytochrome P450 family 1 subfamily A member 2): biochemical pActivity 7.6
- MEN1 (menin 1): biochemical pActivity 4.4
- MAPK1 (mitogen-activated protein kinase 1): biochemical pActivity 4.9
- PHKA2 (phosphorylase kinase regulatory subunit alpha 2): biochemical pActivity 5.1
- NPSR1 (neuropeptide S receptor 1): biochemical pActivity 5.5
- SMN1 (survival of motor neuron 1, telomeric): biochemical pActivity 5.9
- HTR1F (5-hydroxytryptamine receptor 1F): biochemical pActivity 5.3
- TP53 (tumor protein p53): biochemical pActivity 4.95
